Congenital Cataracts, Hearing Loss, and Neurodegeneration
Homo sapiens, Rat Genome Database disease ontology annotations

Identifier: DOID:9005895
Synonyms: ACETYL-CoA TRANSPORTER DEFICIENCY; CCHLND; HPBDS; Huppke-Brendel syndrome
Parent terms: is a cataract; is a Hearing Loss; is a Psychomotor Disorders
Evidence codes: IAGP association of genotype and phenotype

Genes annotated directly (1):
- SLC33A1 (solute carrier family 33 member 1): IAGP from ClinVar; IAGP from OMIM; IAGP from ClinVar PMID:22243965; 1 more
